Organism: Sus scrofa
Source: Gene Ontology annotations
Aspect: biological process
Evidence codes: IEA electronic annotation

Genes annotated directly: involved in, IEA (10):
- VTN (vitronectin)
- ITGB1 (integrin subunit beta 1)
- JCAD (junctional cadherin 5 associated)
- GREM1 (gremlin 1, DAN family BMP antagonist)
- ITGB3 (integrin subunit beta 3)
- ITGA5 (integrin subunit alpha 5)
- PROX1 (prospero homeobox 1)
- VEGFA
- ADAMTS3 (ADAM metallopeptidase with thrombospondin type 1 motif 3)
- ROBO1 (roundabout guidance receptor 1)

GO term: positive regulation of vascular endothelial growth factor signaling pathway
Any process that activates or increases the frequency, rate or extent of vascular endothelial growth factor signaling pathway.
Identifier: GO:1900748
Synonyms: activation of vascular endothelial growth factor signalling pathway; activation of VEGF signaling; activation of VEGF-activated signaling pathway; positive regulation of vascular endothelial growth factor signalling pathway; positive regulation of VEGF signaling; positive regulation of VEGF-activated signaling pathway
Parent terms: is a positive regulation of signal transduction; is a regulation of vascular endothelial growth factor signaling pathway
Regulates: positively regulates vascular endothelial growth factor signaling pathway
